# beta-1,4-mannosylglycoprotein 4-beta-N-acetylglucosaminyltransferase activity

Organism: Dictyostelium discoideum
Source: Gene Ontology annotations
Aspect: molecular function
Evidence codes: IEA electronic annotation

Catalysis of the reaction: UDP-N-acetyl-D-glucosamine + beta-D-mannosyl-R = UDP + 4-(N-acetyl-beta-D-glucosaminyl)-beta-D-mannosyl-R.

Genes annotated directly: enables, IEA (4):
- gnt5 (hypothetical protein)
- gnt6 (hypothetical protein)
- gnt7 (hypothetical protein)
- gnt8 (hypothetical protein)

Identifier: GO:0003830
Parent terms: is a acetylglucosaminyltransferase activity; is a catalytic activity, acting on a glycoprotein
